GO term: post-mRNA release spliceosomal complex
Species: Candida parapsilosis CDC317
Database: Gene Ontology annotations
Description: A spliceosomal complex that is formed following the release of the spliced product from the post-spliceosomal complex and contains the excised intron and three snRNPs, either U2 or U12, U5, and either U6 or U6atac.
Identifier: GO:0071014
Parent terms: is a spliceosomal complex
Child terms with annotated genes: U2-type post-mRNA release spliceosomal complex (1)
Aspect: cellular component
Evidence codes: IEA electronic annotation

Genes annotated directly: part of, IEA (12):
BUD31 CPAR2_108740 CPAR2_202020 CPAR2_207820 CPAR2_211300 CPAR2_407860 CPAR2_501980 CPAR2_807940 HSP60 SMD2 SMD3 SSA2

Further genes annotated to more specific terms (1):
- ISY1 (Isy1p)
